Organism: Homo sapiens
Source: Probes & Drugs

Targets (4):
- CHRNB4 (cholinergic receptor nicotinic beta 4 subunit): cellular pActivity 4.06
- CHRNA2 (cholinergic receptor nicotinic alpha 2 subunit): cellular pActivity 4.06
- CHRNB2 (cholinergic receptor nicotinic beta 2 subunit): cellular pActivity 5.52
- CHRNA4 (cholinergic receptor nicotinic alpha 4 subunit): cellular pActivity 5.52

Compound: SIB 1663
